# abnormal adrenal gland capsule morphology

Organism: Mus musculus
Source: Mouse Genome Informatics, Mammalian Phenotype annotations of single-gene genotypes

any structural anomaly of the thick capsule of dense irregular connective tissue that surrounds each adrenal gland and contains scattered elastic fibers; the capsule contains a rich plexus of blood vessels (mainly small arteries) and numerous nerve fibers; some blood vessels and nerves enter the substance of the gland in the trabeculae that extend inward from the capsule and then leave the trabeculae to enter the cortex

Genes whose perturbation gives this phenotype (2):
- Mc2r (melanocortin 2 receptor): Mc2r<tm1Dchi>/Mc2r<tm1Dchi> PMID:17989225
- Mrap (melanocortin 2 receptor accessory protein): Mrap<tm1.2Geno>/Mrap<tm1.2Geno> PMID:29879378

Identifier: MP:0013565
Synonyms: abnormal suprarenal capsule morphology
Parent terms: is a abnormal adrenal gland morphology
